Organism: Homo sapiens
Source: KEA3, PhosphoNetworks.rawKSI library
Content: substrates found on protein microarrays (PhosphoNetworks)

Substrates (66):
AGER, AIRE, ANKRD1, ANKS1A, ASAP3, ATF6, BFAR, CBX1, CCDC40, CCM2, CCNQ, CD99L2, CSDE1, CSRP3, CSTF2T, DNAJB2, EIF4B, EIF4H, EZH1, FGR, GLRX2, HAGH, HCLS1, HLCS, HSFX1,
KHDC4, L3MBTL3, LRRFIP1, LZTS1, MDM4, MLX, MRPL10, MT-CO1, NAP1L1, NCBP2, NDUFB4, NEUROD1, NOL7, NUP133, PAGE4, PGM1, PINX1, PIR, POU6F1, PPIE, PPP1R8, PRDX1, PRKAR1A, PRKCD, PSPC1,
RAD23B, RAG2, RBM17, RUVBL1, SAFB2, SNUPN, SRA1, SRXN1, STUB1, TERF2IP, TGIF2LX, TMSB4XP8, UBXN1, WDR45B, ZC3H7A, ZNF428

Kinase: CAMK2A (calcium/calmodulin dependent protein kinase II alpha)
